Organism: Caenorhabditis elegans
Source: WormEnrichr library GO Biological Process GeneRIF Predicted zscore
Set type: genes predicted for the term from their co-expression with genes already linked to it

Genes (200):
unc-71, unc-59, F26G1.1, brf-1, smc-3, rmh-1, ztf-1, smgl-2, hcp-2, rsa-2, ppm-1.D, tbck-1, sel-5, hrpk-2, smc-6, tbcd-1, plk-1, fem-3, rif-1.1, eri-1, npp-6, ect-2, dna-2, Y43E12A.3, wrn-1,
F45F2.10, icp-1, aspm-1, cpb-3, wago-1, npp-14, nefr-1, lat-1, msh-6, ztf-20, trr-1, hat-1, hira-1, hsr-9, isw-1, C50E3.5, chk-1, ZK973.1, cye-1, F23D12.2, hcp-4, ubr-5, scc-3, mip-1, C32D5.10,
srgp-1, W06B4.1, C08F8.3, C50F2.2, mask-1, Y53F4B.9, apc-1, sgo-1, zwl-1, bltp-2, daf-18, rev-3, npp-7, T07C4.3, rrf-3, C49F5.6, duo-3, drsh-1, ced-3, nos-1, T11G6.5, top-2, ced-9, sumv-1, ints-2,
tim-1, memi-1, xnd-1, rict-1, gla-3, athp-1, glp-1, lex-1, gsox-1, F54E12.2, meg-4, xpc-1, citk-2, let-711, xpf-1, met-2, emb-5, sun-1, cdc-25.1, gon-14, pig-1, zyg-11, pup-2, sup-17, Y24F12A.1,
scc-1, usp-48, usip-1, H05L14.2, mip-2, K09E3.7, wee-1.3, apc-17, bmk-1, mre-11, ima-1, snpc-4, pold-1, H04D03.2, pole-1, pid-5, gldr-2, abi-1, npp-3, mel-28, set-14, F46B6.5, ulp-1, sin-3, sep-1,
ima-2, polq-1, tbc-2, T24D1.2, smc-4, clk-2, dscc-1, ifet-1, swsn-7, mes-4, rod-1, F57C9.4, zif-1, cbd-1, dog-1, lotr-1, gld-3, duo-1, K12D12.5, let-99, B0511.12, pqn-59, pgap-1, C50B6.3, oops-1,
gls-1, sqv-5, zyg-9, mut-7, F55A12.5, D1044.6, hrde-1, aka-1, egg-3, zim-3, spd-5, hcp-6, klp-19, wdr-5.3, rad-54.L, gon-4, cyk-4, ani-1, rga-3, T16G12.6, smc-5, lin-54, him-17, rcor-1, samp-1,
orc-4, npp-10, ntl-2.2, R119.1, nmy-2, ythc-2, nfx-1, mex-5, hcp-1, hpo-40, zen-4, apr-1, ztf-8, deps-1, sinh-1, orc-1, fcd-2, snpc-1.2, ZK809.5, him-1, sas-1, npp-21, nemp-1, aap-1, trcs-2

Gene list: regulation of DNA recombination (GO:0000018)
